Disease: Thrombocythemia with distal limb defects
Species: Homo sapiens
Database: Orphanet rare diseases and associated genes
Description: Thrombocythemia with distal limb defects is a rare, genetic syndrome with limb reduction defects characterized by thrombocytosis, unilateral transverse limb defects (ranging from absence of phalanges to absence of hand or forearm) and splenomegaly.
Identifier: ORPHA:329319
Parent terms: is a Syndrome with limb reduction defects; is a Rare thrombotic disorder due to a constitutional platelet anomaly; is a Genetic syndrome with limb reduction defects

Associated genes (1):
- THPO (thrombopoietin): disease-causing germline mutation(s), PMID:19553636
